Organism: Rattus norvegicus
Source: Gene Ontology annotations
Aspect: molecular function
Evidence codes: IEA electronic annotation; ISO sequence orthology

Genes annotated directly (1):
- Eif2s1: enables, IEA; ISO

GO term: IRES-mediated translation initiation factor activity
A translation initiation factor activity that enables interaction with internal ribosome entry sites (IRESs) located within mRNA, promoting ribosome recruitment and assembly at internal initiation sites and translation initiation independent of the 5' cap structure.
Identifier: GO:0160297
Parent terms: is a translation initiation factor activity
